# Wnt Signaling in Kidney Disease

Organism: Mus musculus
Source: miEAA, miRPathDB WikiPathways mature

microRNAs (8):
mmu-miR-154-5p, mmu-miR-146a-5p, mmu-miR-344d-3p, mmu-miR-203-5p, mmu-miR-344e-3p, mmu-miR-183-5p, mmu-miR-410-3p, mmu-miR-19a-3p
